Adrenal Hypoplasia
Homo sapiens, Harmonizome dataset DisGeNET Gene-Phenotype Associations

Developmental hypoplasia of the adrenal glands. (Human Phenotype Ontology, HP_0000835)

Link: https://www.disgenet.org/browser/0/1/0/C1846223
Set type: phenotype
Association: gene-phenotype associations curated from genetic association studies
Measurement: genetic association by data aggregation from genome-wide association and other genetic association studies

Genes (23):
- SIX3 (SIX homeobox 3)
- MKS1 (MKS transition zone complex subunit 1)
- GLI3 (GLI family zinc finger 3)
- NR0B1 (nuclear receptor subfamily 0 group B member 1)
- POLE (DNA polymerase epsilon, catalytic subunit)
- POMC (proopiomelanocortin)
- CYP11A1 (cytochrome P450 family 11 subfamily A member 1)
- WASHC5 (WASH complex subunit 5)
- ROBO1 (roundabout guidance receptor 1)
- CCDC22 (CCC complex scaffolding subunit CCDC22)
- GPR161 (G protein-coupled receptor 161)
- LMNA (lamin A/C)
- LHX4 (LIM homeobox 4)
- PROKR2 (prokineticin receptor 2)
- WDR11 (WD repeat domain 11)
- TBX19 (T-box transcription factor 19)
- CDON (cell adhesion associated, oncogene regulated)
- HESX1 (HESX homeobox 1)
- CILK1 (ciliogenesis associated kinase 1)
- ZMPSTE24 (zinc metallopeptidase STE24)
- PEX1 (peroxisomal biogenesis factor 1)
- CDKN1C (cyclin dependent kinase inhibitor 1C)
- TNXB (tenascin XB)
